galanin receptor activity (GO:0004966)
Homo sapiens, miEAA, GO Annotations indirect mature

microRNAs (17):
- hsa-miR-452-3p
- hsa-miR-6817-3p
- hsa-miR-20a-3p
- hsa-miR-4522
- hsa-miR-411-5p
- hsa-miR-6873-3p
- hsa-miR-130b-5p
- hsa-miR-4699-5p
- hsa-miR-4753-3p
- hsa-miR-7151-5p
- hsa-miR-889-5p
- hsa-miR-335-3p
- hsa-miR-7110-3p
- hsa-miR-4671-5p
- hsa-miR-26b-5p
- hsa-miR-345-5p
- hsa-miR-885-5p
